# pancreatic duct

Organism: Mus musculus
Source: Alliance of Genome Resources curated wild-type expression
Aspect: anatomical structure

Genes expressed here (127):
- Abcc8 (ATP-binding cassette, sub-family C member 8): (TS28, RT-PCR) PMID:18554416
- Ackr4 (atypical chemokine receptor 4): (TS28, knock-in reporter)
- Adam10 (a disintegrin and metallopeptidase domain 10): (TS28, immunohistochemistry) PMID:15739225
- Adam17 (a disintegrin and metallopeptidase domain 17): (TS28, immunohistochemistry) PMID:15739225
- Adam9 (ADAM metallopeptidase domain 9): (TS28, immunohistochemistry) PMID:15739225
- Ambp (alpha 1 microglobulin/bikunin precursor): (TS28, RT-PCR) PMID:18554416
- Amy1 (amylase 1, salivary): (TS28, RT-PCR) PMID:18554416
- Anks4b (ankyrin repeat and sterile alpha motif domain containing 4B): (TS28, immunohistochemistry) PMID:15461667
- Arx (aristaless related homeobox): (TS28, RT-PCR) PMID:18554416
- Aspm (abnormal spindle microtubule assembly): (TS24, RNA in situ) PMID:12351193
- Axin2 (axin 2): (TS26, knock-in reporter) PMID:18452912
- Axl (AXL receptor tyrosine kinase): (TS28, knock-in reporter)
- Bhlhe23 (basic helix-loop-helix family, member e23): (TS22, RNA in situ) PMID:11863370; (TS20, RNA in situ) PMID:11863370; 1 more
- Ccn2 (cellular communication network factor 2): (TS24, immunohistochemistry) PMID:18481203
- Ccn5 (cellular communication network factor 5): (TS24, immunohistochemistry) PMID:18481203
- Cd2ap (CD2-associated protein): (TS28, immunohistochemistry) PMID:18177421
- Cdh1 (cadherin 1): (TS27, immunohistochemistry) PMID:22434868; (TS25, immunohistochemistry) PMID:21867776; 1 more
- Cdh2 (cadherin 2): (TS25, immunohistochemistry) PMID:17185046
- Cdh4 (cadherin 4): (TS26, immunohistochemistry) PMID:7493641; (TS28, immunohistochemistry) PMID:7493641
- Cdkn1a (cyclin dependent kinase inhibitor 1A): (TS28, RT-PCR) PMID:18554416
- Cdkn1c (cyclin dependent kinase inhibitor 1C): (TS28, RT-PCR) PMID:18554416
- Cldn1 (claudin 1): (TS28, immunohistochemistry) PMID:22275141
- Cldn2 (claudin 2): (TS26, immunohistochemistry) PMID:22275141; (TS28, immunohistochemistry) PMID:22275141
- Cldn3 (claudin 3): (TS26, immunohistochemistry) PMID:22275141; (TS28, immunohistochemistry) PMID:22275141
- Cldn5 (claudin 5): (TS26, immunohistochemistry) PMID:22275141
- Cldn7 (claudin 7): (TS26, immunohistochemistry) PMID:22275141; (TS28, immunohistochemistry) PMID:22275141
- Clu (clusterin): (TS28, RT-PCR) PMID:18554416; (TS26, RNA in situ) PMID:8354695; 1 more
- Cnmd (chondromodulin): (TS21, RNA in situ) PMID:10213081
- Crabp2 (cellular retinoic acid binding protein II): (TS28, RT-PCR) PMID:18554416
- Cryba2 (crystallin, beta A2): (TS28, RT-PCR) PMID:18554416
- Dll1 (delta like canonical Notch ligand 1): (TS23, knock-in reporter) PMID:10473134
- Dusp1 (dual specificity phosphatase 1): (TS28, RT-PCR) PMID:18554416
- Erbb4 (erb-b2 receptor tyrosine kinase 4): (TS27, immunohistochemistry) PMID:12399441; (TS24, immunohistochemistry) PMID:12399441; 1 more
- Extl3 (exostosin-like glycosyltransferase 3): (TS28, RNA in situ) PMID:14618397
- F11r (F11 receptor): (TS28, RT-PCR) PMID:18554416
- Fermt1 (fermitin family member 1): (TS24, immunohistochemistry) PMID:25591451
- Fgfbp1 (fibroblast growth factor binding protein 1): (TS24, immunohistochemistry) PMID:11819092
- Fgfr4 (fibroblast growth factor receptor 4): (TS22, RNA in situ) PMID:1723680
- Fh1 (fumarate hydratase 1): (TS28, RT-PCR) PMID:18554416
- Fn1 (fibronectin 1): (TS20, immunohistochemistry) PMID:8937746
- Foxa1 (forkhead box A1): (TS28, immunohistochemistry) PMID:15567715
- Foxa2 (forkhead box A2): (TS28, immunohistochemistry) PMID:15567715
- Gabrp (gamma-aminobutyric acid type A receptor subunit pi): (TS28, knock-in reporter)
- Gast (gastrin): (TS28, RT-PCR) PMID:18554416
- Ghrl (ghrelin): (TS24, immunohistochemistry) PMID:21750032
- Glb1l2 (galactosidase, beta 1-like 2): (TS28, RT-PCR) PMID:18554416
- Gpx2 (glutathione peroxidase 2): (TS21, RNA in situ) PMID:21323725
- Gpx3 (glutathione peroxidase 3): (TS25, RNA in situ) PMID:21948268; (TS24, RNA in situ) PMID:21948268; 5 more
- Habp2 (hyaluronic acid binding protein 2): (TS28, RT-PCR) PMID:18554416
- Hepacam2 (HEPACAM family member 2): (TS28, RT-PCR) PMID:18554416
- Hes1 (hes family bHLH transcription factor 1): (TS26, RNA in situ) PMID:14651921
- Hhex (hematopoietically expressed homeobox): (TS28, RT-PCR) PMID:18554416
- Hnf1b (HNF1 homeobox B): (TS23, immunohistochemistry) PMID:33737325; (TS23, immunohistochemistry) PMID:17185046; 1 more
- Hnf4a (hepatic nuclear factor 4, alpha): (TS28, immunohistochemistry) PMID:17996499
- Hnf4g (hepatocyte nuclear factor 4, gamma): (TS28, immunohistochemistry) PMID:10786614
- Ins2 (insulin II): (TS28, RT-PCR) PMID:18554416
- Insrr (insulin receptor-related receptor): (TS28, RT-PCR) PMID:18554416
- Irx2 (Iroquois homeobox 2): (TS28, RT-PCR) PMID:18554416
- Islr (immunoglobulin superfamily containing leucine-rich repeat): (TS28, RNA in situ) PMID:31439548
- Jag1 (jagged 1): (TS26, immunohistochemistry) PMID:19501159
- Krt7 (keratin 7): (TS25, immunohistochemistry) PMID:24166718
- Lamc2 (laminin, gamma 2): (TS22, immunohistochemistry) PMID:7882992
- Lats1 (large tumor suppressor): (TS22, immunohistochemistry) PMID:40081783
- Lats2 (large tumor suppressor 2): (TS22, immunohistochemistry) PMID:40081783
- Lmo4 (LIM domain only 4): (TS28, knock-in reporter) PMID:15805422; (TS28, immunohistochemistry) PMID:15805422
- Mafa (MAF bZIP transcription factor A): (TS28, RT-PCR) PMID:18554416
- Map7 (microtubule-associated protein 7): (TS26, RNA in situ) PMID:9745708
- Mir375 (microRNA 375): (TS22, RNA in situ) PMID:17804764
- Mir503 (microRNA 503): (TS22, RNA in situ) PMID:17804764
- Mir541 (microRNA 541): (TS22, RNA in situ) PMID:17804764
- Mlxipl (MLX interacting protein-like): (TS28, RT-PCR) PMID:18554416
- Mmd2 (monocyte to macrophage differentiation-associated 2): (TS28, immunohistochemistry) PMID:18769639; (TS25, immunohistochemistry) PMID:18769639; 1 more
- Muc1 (mucin 1, transmembrane): (TS28, immunohistochemistry) PMID:17563382; (TS26, immunohistochemistry) PMID:21909240; 1 more
- Myc (Myc proto-oncogene, bHLH transcription factor): (TS24, RNA in situ) PMID:2911736
- Neurog3 (neurogenin 3): (TS28, RT-PCR) PMID:18554416; (TS22, immunohistochemistry) PMID:17563382; 1 more
- Nf2 (neurofibromin 2): (TS22, immunohistochemistry) PMID:40081783
- Nkx2-2 (NK2 homeobox 2): (TS28, RT-PCR) PMID:18554416
- Nkx2-3 (NK2 homeobox 3): (TS28, RT-PCR) PMID:18554416
- Nkx6-1 (NK6 homeobox 1): (TS26, immunohistochemistry) PMID:14651921
- Notch1 (notch 1): (TS26, RNA in situ) PMID:14651921
- Nr2f6 (nuclear receptor subfamily 2, group F, member 6): (TS28, RT-PCR) PMID:18554416
- Nr5a2 (nuclear receptor subfamily 5, group A, member 2): (TS25, RNA in situ) PMID:10559496; (TS28, RNA in situ) PMID:10559496
- Onecut1 (one cut domain, family member 1): (TS27, immunohistochemistry) PMID:19766716; (TS23, immunohistochemistry) PMID:22434868; 1 more
- Onecut2 (one cut domain, family member 2): (TS28, RT-PCR) PMID:18554416
- P2rx1 (purinergic receptor P2X, ligand-gated ion channel, 1): (TS28, RT-PCR) PMID:18554416
- Pamr1 (peptidase domain containing associated with muscle regeneration 1): (TS28, RT-PCR) PMID:18554416
- Pdx1 (pancreatic and duodenal homeobox 1): (TS21, immunohistochemistry) PMID:7867492; (TS28, RT-PCR) PMID:18554416; 7 more
- Phpt1 (phosphohistidine phosphatase 1): (TS28, immunohistochemistry) PMID:19396692
- Pim2 (Pim2, proto-oncogene, serine/threonine kinase): (TS22, RNA in situ) PMID:10713710; (TS25, RNA in situ) PMID:10713710
- Pkd1 (polycystin 1, transient receptor potential channel interacting): (TS28, knock-in reporter) PMID:11593033; (TS27, immunohistochemistry) PMID:9140045; 1 more
- Prox1 (prospero homeobox 1): (TS20, RNA in situ) PMID:7908825
- Psap (prosaposin): (TS28, RNA in situ) PMID:7992842
- Ptf1a (pancreas specific transcription factor, 1a): (TS28, RT-PCR) PMID:18554416
- Pygo2 (pygopus 2): (TS26, immunohistochemistry) PMID:18452912
- Rbp1 (retinol binding protein 1, cellular): (TS28, RT-PCR) PMID:18554416
- Rbp4 (retinol binding protein 4, plasma): (TS28, RT-PCR) PMID:18554416
- Rbpjl (recombination signal binding protein for immunoglobulin kappa J region-like): (TS28, RT-PCR) PMID:18554416
- Rgs11 (regulator of G-protein signaling 11): (TS28, RT-PCR) PMID:18554416
- Rian (RNA imprinted and accumulated in nucleus): (TS23, RNA in situ) PMID:21305344; (TS23, RNA in situ) PMID:21855964
- Sema5a (sema domain, seven thrombospondin repeats (type 1 and type 1-like), transmembrane domain (TM) and short cytoplasmic domain, (semaphorin) 5A): (TS28, knock-in reporter)
- Sema6c (sema domain, transmembrane domain (TM), and cytoplasmic domain, (semaphorin) 6C): (TS28, knock-in reporter)
- Sfrp1 (secreted frizzled-related protein 1): (TS28, RT-PCR) PMID:18554416
- Sfrp5 (secreted frizzled-related sequence protein 5): (TS28, RT-PCR) PMID:18554416
- Slc2a2 (solute carrier family 2 (facilitated glucose transporter), member 2): (TS26, immunohistochemistry) PMID:12921743
- Slc38a5 (solute carrier family 38, member 5): (TS28, RT-PCR) PMID:18554416
- Slc9a6 (solute carrier family 9 (sodium/hydrogen exchanger), member 6): (TS28, knock-in reporter)
- Snai2 (snail family zinc finger 2): (TS23, immunohistochemistry) PMID:17185046
- Sod1 (superoxide dismutase 1, soluble): (TS21, RNA in situ) PMID:17786570
- Sox9 (SRY (sex determining region Y)-box 9): (TS26, RNA in situ) PMID:12815626; (TS23, immunohistochemistry) PMID:17563382; 6 more
- Spp1 (secreted phosphoprotein 1): (TS28, immunohistochemistry) PMID:22275141
- Srsf10 (serine and arginine-rich splicing factor 10): (TS28, RT-PCR) PMID:18554416
- Sst (somatostatin): (TS27, immunohistochemistry) PMID:1811941
- St14 (suppression of tumorigenicity 14 (colon carcinoma)): (TS28, RT-PCR) PMID:18554416
- St18 (suppression of tumorigenicity 18): (TS28, RT-PCR) PMID:18554416
- Sytl4 (synaptotagmin-like 4): (TS28, RT-PCR) PMID:18554416
- Tbx2 (T-box 2): (TS28, immunohistochemistry) PMID:21867776
- Tcf19 (transcription factor 19): (TS23, RNA in situ) PMID:23860123; (TS28, RNA in situ) PMID:23860123
- Tekt2 (tektin 2): (TS28, RT-PCR) PMID:18554416
- Tjp1 (tight junction protein 1): (TS26, immunohistochemistry) PMID:22275141; (TS28, immunohistochemistry) PMID:22275141
- Tle5 (TLE family member 5, transcriptional modulator): (TS23, immunohistochemistry) PMID:22434868
- Tle6 (transducin-like enhancer of split 6): (TS28, RT-PCR) PMID:18554416
- Tlx1 (T cell leukemia, homeobox 1): (TS20, RNA in situ) PMID:7908826
- Ush1c (USH1 protein network component harmonin): (TS28, immunohistochemistry) PMID:15461667
- Vasn (vasorin): (TS25, knock-in reporter) PMID:22426063
- Vim (vimentin): (TS26, immunohistochemistry) PMID:19223297
- Wwtr1 (WW domain containing transcription regulator 1): (TS27, RNA in situ) PMID:26378466; (TS22, immunohistochemistry) PMID:40081783
- Yap1 (yes-associated protein 1): (TS27, RNA in situ) PMID:26378466; (TS22, immunohistochemistry) PMID:40081783

Further genes annotated to more specific terms (4):
Ppy, Gcg, Notch2, Ins1

Identifier: EMAPA:32952
Parent terms: part of pancreas
Child terms with annotated genes: ventral pancreatic duct (7); dorsal pancreatic duct (6)
